# TG(22:1(13Z)/22:1(13Z)/18:3(6Z,9Z,12Z))

Organism: Homo sapiens
Source: Harmonizome dataset HMDB Metabolites of Enzymes
Set type: metabolite
Association: protein-metabolite associations by manual literature curation
Measurement: association by literature curation

Genes (34):
APOA1, APOA4, APOA5, APOB, APOC3, APOE, CD36, CEL, CES1, CETP, CPT1A, CPT1B, CPT2, DGAT1, DGAT2, LIPA, LIPC, LIPE, LIPF, LIPG, LPL, MGLL, MOGAT1, MOGAT2, MOGAT3,
MTTP, P4HB, PLB1, PNLIP, PNLIPRP1, PNLIPRP2, PNPLA3, PNPLA4, SLC27A1

Link: http://www.hmdb.ca/metabolites/HMDB51632
